familial febrile seizures 4
Rattus norvegicus, Rat Genome Database disease ontology annotations

A familial febrile seizures that has material basis in heterozygous mutation the ADGRV1 gene on chromosome 5q14.3.

Identifier: DOID:0111305
Synonyms: familial febrile convulsions 4; FEB4
Parent terms: is a familial febrile seizures
Evidence codes: ISO sequence orthology

Genes annotated directly (1):
- Adgrv1 (adhesion G protein-coupled receptor V1): ISO from CTD; ISO from OMIM; ISO from ClinVar PMID:12402266
